positive regulation of mast cell cytokine production (GO:0032765)
Mus musculus, miEAA, GO Annotations indirect mature

microRNAs (4):
- mmu-miR-149-5p
- mmu-miR-193b-3p
- mmu-miR-221-3p
- mmu-miR-222-3p
